Reflex asystolic syncope
Homo sapiens, Human Phenotype Ontology gene annotations

A loss of consciousness followed by stiffening and brief clonic movements affecting some or all limbs, often misinterpreted as an epileptic seizure.

Identifier: HP:0500173
Synonyms: Reflex anoxic seizure; Reflex anoxic seizures
Parent terms: is a Syncope

Genes with this phenotype in their diseases (1):
- MGAT2 (alpha-1,6-mannosyl-glycoprotein 2-beta-N-acetylglucosaminyltransferase): MGAT2-CDG (ORPHA:79329, occasional)
